# Vps33a

Organism: Mus musculus
Source: miEAA, NPInter mature

microRNAs (7):
- mmu-miR-1906
- mmu-miR-30a-3p
- mmu-miR-30b-3p
- mmu-miR-30c-2-3p
- mmu-miR-30d-5p
- mmu-miR-30e-3p
- mmu-miR-384-3p
